PMC9528977-supp Gr.276665.122 Supplemental Table S3.xls-T Epi Vs C Epi Up-up-regulated DEG Between Control And Glucocorticoid Treated Embryos In Epiblast
Homo sapiens, Enrichr library Rummagene signatures

Study: PMC9528977
Set type: gene sets mined from supplementary tables of open-access papers
Resource: https://rummagene.com/

Labelled up (804):
AAK1, AAMP, ABCD3, ABCF1, ABCG2, ACAA1, ACAT2, ACER3, ACKR3, ACP1, ACTR3, ADAM17, ADAM9, ADAMTS1, ADM, ADSL, AFF4, AHNAK, ALAS1, ALDH1A1, ALDOA, ANLN, ANO6, ANP32B, ANP32E,
ANXA2, ANXA2P2, ANXA5, AP2A1, AP2S1, AP5B1, APOA1, APOA2, AQP3, ARCN1, ARF4, ARF5, ARHGAP10, ARHGAP18, ARHGDIA, ARL5A, ARL6IP1, ARPC2, ARPC3, ARPC5L, ARV1, ASAH1, ASNSD1, ASS1, ATF1,
ATP11B, ATP1B1, ATP1B3, ATP5F1B, ATP5F1C, ATP5MC3, ATP5MF, ATP5MG, ATP5MGL, ATP5MK, ATP5PF, ATP6V0B, ATP6V0D1, ATPAF2, AURKA, B4GALT1, BASP1, BAZ1A, BCAS2, BCL2L12, BCR, BLM, BLMH, BOD1, BOD1L2,
BOP1, BRIX1, BTBD1, BTBD10, BTG3, BUB1, BUD23, BYSL, BZW1, BZW2, CA2, CACYBP, CALD1, CALM3, CAMLG, CBLB, CCAR1, CCDC150, CCDC34, CCDC93, CCKBR, CCNB1, CCNB2, CCS, CCT2,
CCT5, CD164, CD55, CD59, CDC20, CDC37L1, CDC42SE1, CDCA5, CDIN1, CDK6, CDK7, CDV3, CEBPA, CEBPB, CEBPD, CEBPG, CENPE, CENPQ, CEP290, CERS5, CFL2, CHCHD1, CHCHD10, CHD7, CHMP1A,
CHMP1B, CHMP4B, CHMP4BP1, CHORDC1, CHURC1, CISD3, CITED4, CLDN4, CLDN7, CLN5, CLPTM1L, CLTA, CLTB, CMPK1, CMTM6, COA6, COPB2, CORO2A, COX16, COX5A, COX6C, CPEB4, CSTB, CSTF3, CTNNA1,
CTSL, CTSV, CUL3, CWC15, CYB5B, CYB5D1, CYC1, CYCS, CYP11A1, CYRIB, DAB2, DAD1, DAXX, DBI, DCTPP1, DDB1, DDX18, DDX24, DDX46, DDX6, DIABLO, DIP2B, DIPK1B, DIS3, DLC1,
DNAJB9, DNMT1, DNTTIP2, DPH2, DPH3, DPH3P1, DPPA3, DR1, DRG1, DSC2, DSG2, DSP, EBNA1BP2, ECHS1, ECI1, EEF1D, EEF1E1, EFNA1, EIF2A, EIF2AK4, EIF3F, EIF3G, EIF3H, EIF3I, EIF4A3,
EIF4G2, EIF4H, EIF5A, EIF5AL1, ELAVL1, ELOA, ELOVL1, ELOVL6, EMC3, EMC8, EMP2, ENY2, ERICH1, ERP29, ERRFI1, ESRRG, ETFA, EXOSC4, EZH2, FABP3, FABP5, FABP5P3, FAM32A, FASN, FBL,
FBXL6, FBXO32, FBXO4, FCF1, FDPS, FIP1L1, FLOT2, FOLR1, FUOM, GADD45A, GAPDH, GAR1, GATA2, GATA3, GDI2, GET4, GFUS, GINS4, GJA1, GLE1, GLO1, GLRX5, GLTP, GM2A, GMPS,
GNA12, GNB2, GNPTG, GOLPH3, GPATCH2, GPATCH4, GPBP1, GPI, GPS1, GPX4, GRB2, GREM2, GRHPR, GSE1, GSK3B, GSPT1, GTF2A2, GTF3C6, GTSF1, GUCA1A, GUCA1ANB-GUCA1A, H1-4, H2AC4, H2AC8, H2AJ,
H2AZ2, HACD3, HAVCR1, HDGF, HDLBP, HECA, HEMK2, HEXB, HEXIM1, HIC2, HIF1A, HIGD1A, HJURP, HMGB2, HMGCR, HMGCS1, HMGN2, HMMR, HNRNPH3, HNRNPM, HNRNPR, HSBP1, HSPA4, HSPB8, HSPD1,
HSPH1, HTATIP2, ID2, ID3, IFNGR1, IFRD1, IGF2BP3, ILF2, IMPDH1, IMPDH2, INTS10, ISOC1, ITSN1, JUP, KARS1, KCNK1, KCTD9, KIAA1143, KIF14, KIF5B, KIFAP3, KIFC1, KPNB1, KRR1, KRT18,
KRT19, KRT7, KRT8, LAD1, LBR, LDHA, LDHB, LGALS3, LIG4, LLPH, LMNA, LRP2, LRRC58, LRRFIP1, LSM12, LUC7L2, LY6E, LYN, LYPLA2, LYRM1, LYRM4, LYSMD3, MACO1, MACROH2A1, MAGOHB,
MAK16, MAP1LC3B, MAP1LC3B2, MAP3K8, MAPK14, MARCKS, MAZ, MBD4, MCFD2, MCM6, MCUR1, MDH2, ME2, MED13L, MED18, MED22, MED8, MESD, METTL14, METTL26, MGAT1, MIEN1, MIIP, MIS12, MIX23,
MKI67, MLST8, MMAB, MMADHC, MON1B, MPC1, MPLKIP, MPV17L2, MPZL1, MRGPRX2, MRGPRX3, MRPL24, MRPL28, MRPL33, MRPL36, MRPL4, MRPL45, MRPL51, MRPS12, MRPS15, MRPS25, MRPS9, MRTO4, MSX2, MTHFD1L,
MTHFD2, MTMR14, MTX2, MYDGF, MYL11, MYL12A, MYL12B, NAA20, NAA38, NABP1, NANS, NAPA, NAPG, NAXE, NCBP1, NCOA4, NDUFA13, NDUFA5, NDUFAF2, NDUFAF4, NDUFB2, NDUFB3, NDUFB4, NDUFB7, NDUFS3,
NDUFS4, NENF, NGRN, NHERF1, NID1, NME1, NOC2L, NOLC1, NOP2, NPC1, NQO1, NR2F2, NR2F6, NSA2, NT5C, NTMT1, NUCLEOLIN, NUP155, NUP50, ODAM, ODC1, OGA, OPN3, ORMDL1, OS9,
OSER1, OST4, OTUD6B, OXR1, OXT, PA2G4, PACC1, PAK1IP1, PAPOLA, PARK7, PAXX, PBRM1, PCLAF, PCYT1A, PDCD10, PDCD2, PDCD6, PELO, PES1, PET100, PEX16, PFDN6, PGF, PGM3, PGP,
PHF23, PID1, PIGP, PIK3C3, PITX1, PKP3, PLAA, PLEKHB2, PLEKHF1, PLIN2, PLPP2, PLRG1, PNO1, POLR2F, POLR2J, POLR2J2, POLR2J3, POM121, POM121B, POM121C, POMP, PPCDC, PPFIBP2, PPID, PPIF,
PPIL1, PPM1G, PPP1CB, PPP1R15A, PPP1R15B, PPP1R2, PPP1R2B, PPP1R2P1, PPP2R3C, PRDX2, PRDX5, PRKAG1, PRKAR2A, PROSER1, PRPF31, PRR5, PRSS8, PSAP, PSMA4, PSMA5, PSMA7, PSMB3, PSMB7, PSMC1, PSMC2,
PSMC4, PSMC5, PSMD13, PSMD14, PSMD4, PSMD6, PSMD7, PTDSS1, PTP4A2, PTRH2, PTRHD1, PTS, PTTG1, PTTG2, PTTG3P, PVR, PYCR2, RAB11B, RAB14, RAB2A, RAB31, RAB5C, RAB5IF, RAB8A, RABL3,
RAD23B, RALY, RAPGEF2, RARS1, RASSF7, RBM34, RBM47, RBMS1, RBMX, REEP5, RELA, RFPL4B, RHOC, RHOG, RHOT2, RIOK1, RIOK3, RNF10, RNF181, RNF187, RNF20, RNH1, RNMT, RPE, RPEL1,
RPL13, RPL22, RPL35A, RPL36A, RPL36AL, RPL38, RPL8, RPS15, RPS2, RRAGA, RRAGC, RRM2, RRS1, RSPO3, RSU1, RTKN2, RUMY1, RUMY2, RUMY3, RUMY4, RWDD1, S100A10, S100A11, S100A14, S100A16,
S100A6, SACK1D, SAMD8, SAPCD2, SBNO1, SCAMP3, SCAPER, SDHAF2, SDHB, SEC11A, SEC61B, SELENOI, SELENOT, SENP2, SERF2, SERPINB1, SERTAD2, SETD7, SF3B1, SF3B5, SFT2D1, SGPL1, SGTA, SHMT2, SINHCAF,
SIRT6, SKA1, SKA2, SLBP, SLC1A5, SLC25A1, SLC25A3, SLC25A33, SLC28A3, SLC2A14, SLC2A3, SLC30A9, SLC35G1, SLC39A9, SLC5A6, SLC61A1, SLC7A2, SLC7A5, SLC7A7, SLC7A8, SLK, SLTM, SMAD5, SMAGP, SMARCB1,
SMC2, SMIM15, SMPDL3A, SNAPIN, SNRPA1, SNRPD1, SNU13, SNX16, SNX5, SOAT1, SPCS1, SPCS2, SPG21, SQLE, SREBF1, SRM, SRP72, SRPK1, SRPRA, SSBP1, SSR2, ST13, ST13P4, ST13P5, ST3GAL1,
STARD10, STK17B, STK3, STRAP, STUB1, STX12, SUB1, SVBP, SYCP3, SYF2, SZRD1, TACC1, TACSTD2, TAGLN2, TARS1, TBX3, TDG, TDRP, TEAD1, TFAP2A, TFRC, THRAP3, TIGAR, TIMM44, TINAGL1,
TINCR, TIPARP, TLE5, TM9SF3, TMBIM6, TMED2, TMED3, TMEM138, TMEM165, TMEM186, TMEM209, TMEM33, TMEM54, TMEM62, TMEM70, TMF1, TMSB10, TNFAIP1, TNIP2, TOE1, TOMM22, TOMM40, TOMM5, TOP1, TOP1MT,
TOP2B, TOPORS, TOR1AIP1, TOX4, TPP2, TPR, TPX2, TRAPPC1, TRIM33, TRIR, TRMT10A, TRMT10C, TSLIG3B, TTC14, TTC27, TUBA1B, TUBA1C, TUBB4B, TUSC2, TUT7, TXN, TXNRD1, UBE2C, UBE2D1, UBE2J1,
UBE2L3, UBE2L5, UBE2V2, UBL5, UCHL3, UFC1, UPF2, UQCC1, UQCRC1, UQCRC2, UQCRFS1, UQCRFS1P1, UQCRQ, URI1, USE1, USP15, USP3, USP53, UTP11, UTP20, UTP23, UTP3, UTP6, VAPA, VCP,
VDAC1, VPS28, VPS35, VPS4B, VTA1, WDR18, WDR3, WDR45B, WDR46, WSB1, XRCC4, YAP1, YARS1, YBEY, YRDC, YTHDF2, ZCCHC8, ZFP64, ZFPL1, ZNF326, ZNF410, ZNF593, ZNG1A, ZNG1B, ZNG1C,
ZNG1E, ZNG1F, ZNHIT2, ZRANB2
